Gene list: cfap298
Species: Danio rerio
Database: FishEnrichr library GO Biological Process 2018
Set type: genes annotated to a Gene Ontology biological process

Genes (53):
tmem231, cep120, rp1, ift80, znf703, cdc14aa, fto, cdc14b, rer1, zmynd10, cep131, septin3, septin8b, dync2h1, hs3st1l2, cplane2, rp1l1a, septin9a, ablim1b, tubb4bb, atp6v0d1, arl13a, lrrc61, tmem107, dnah6,
tmem67, zgc:112294, si:dkey-224e22, septin8a, cibar1, daw1, cby1, lect2.1, wdr5, cdk20, septin6, hs3st3l, cdc42, ezrb, ehd1b, fibpb, poc1b, zgc:63587, septin9b, ift88, sept2, tsc1a, mkks, ehd1a, rp1l1b,
arl13b, septin7b, rpgrb
